positive regulation of chaperone-mediated protein complex assembly
Sus scrofa, Gene Ontology annotations

Any process that increases the frequency, rate, or extent of chaperone-mediated protein complex assembly. Chaperone-mediated protein complex assembly is the aggregation, arrangement and bonding together of a set of components to form a protein complex, mediated by chaperone molecules that do not form part of the finished complex.

Identifier: GO:0090035
Parent terms: is a positive regulation of protein-containing complex assembly; is a regulation of chaperone-mediated protein complex assembly
Regulates: positively regulates chaperone-mediated protein complex assembly
Aspect: biological process
Evidence codes: IEA electronic annotation

Genes annotated directly (1):
- STUB1 (STIP1 homology and U-box containing protein 1): involved in, IEA
